# vestibulocochlear nerve disease

Organism: Danio rerio
Source: Alliance of Genome Resources disease annotations
Evidence codes: IEA electronic annotation

Pathological processes of the VESTIBULOCOCHLEAR NERVE, including the branches of COCHLEAR NERVE and VESTIBULAR NERVE. Common examples are VESTIBULAR NEURITIS, cochlear neuritis, and ACOUSTIC NEUROMA. Clinical signs are varying degree of HEARING LOSS; VERTIGO; and TINNITUS.

Associated genes (2):
- adrb2a (adrenoceptor beta 2, surface a): marker via orthology, IEA based on Adrb2 (Rno)
- adrb2b (adrenoceptor beta 2, surface b): marker via orthology, IEA based on Adrb2 (Rno)

Further genes annotated to more specific terms (28):
crp6, fgfr1a, nf2a, gdnfb, aifm1, crp7, vegfaa, cyp2y3, apcs, bdnf, crp5, vegfab, ercc2, crp3, fgfr1b, cdkn1a, nf2b, smarcb1b, si:zfos-411a11.2, crp4, tgfbi, igf1, smarcb1a, gdnfa, dscaml1,
fdxr, cav1, igfbp3

Identifier: DOID:12657
Synonyms: acoustic nerve disease; Acoustic Nerve Disorder; Acoustic Nerve Disorders; Cochlear Nerve Disease; Cochlear Nerve Diseases; Cochlear Nerve Disorder
Parent terms: is a retrocochlear disease; is a cranial nerve disease
Child terms with annotated genes: Cogan syndrome (2); auditory neuropathy and optic atrophy (1); X-linked deafness 5 (1); vestibular neuronitis (6); acoustic neuroma (18)
